Organism: Candida albicans SC5314
Source: Gene Ontology annotations
Aspect: biological process
Evidence codes: IBA biological aspect of ancestor; IEA electronic annotation

Genes annotated directly (3):
- CAALFM_C113010WA (uncharacterized protein): involved in, IBA
- CAALFM_C307800CA (uncharacterized protein): involved in, IBA
- CAALFM_C112440WA (putative 3'-5' exonuclease): involved in, IBA

Genes annotated directly: acts upstream of or within, IEA (18):
- CAALFM_C110880WA (snoRNA-binding rRNA-processing protein)
- CAALFM_C112670CA (U4/U6-U5 snRNP complex subunit)
- CAALFM_CR03660CA (uncharacterized protein)
- CAALFM_C112610WA (mitochondrial 54S ribosomal protein mL57)
- RCL1 (rRNA-processing endoribonuclease)
- CAALFM_C303840CA (cleavage polyadenylation factor subunit)
- CAALFM_C110620WA (pseudouridine synthase)
- RRP6 (exosome nuclease subunit)
- CAALFM_C700130WA (tRNA-specific adenosine deaminase)
- VHR1
- SMD1
- TRM2 (Trm2p)
- CAALFM_C302750WA (uncharacterized protein)
- CAALFM_C300300WA (uncharacterized protein)
- LHP1 (Lhp1p)
- MRPL3 (mitochondrial 54S ribosomal protein mL44)
- CAALFM_CR04170WA (rRNA (cytosine-C5-)-methyltransferase)
- SMD3 (mRNA splicing protein)

Further genes annotated to more specific terms (300):
ABD1, ABP140, BMS1, BRR2, BUD22, BUD23, BUD31, BUD32, C2_04070C_A, C4_06180C_A, CAALFM_C101150CA, CAALFM_C101160CA, CAALFM_C102090CA, CAALFM_C102900CA, CAALFM_C104040CA, CAALFM_C104120CA, CAALFM_C104530CA, CAALFM_C104790WA, CAALFM_C104990CA, CAALFM_C105220CA, CAALFM_C105360CA, CAALFM_C105720WA, CAALFM_C106540CA, CAALFM_C107090CA, CAALFM_C107570CA,
CAALFM_C107960WA, CAALFM_C108140WA, CAALFM_C108890CA, CAALFM_C109390WA, CAALFM_C109710CA, CAALFM_C110950CA, CAALFM_C110970WA, CAALFM_C111090CA, CAALFM_C111160CA, CAALFM_C111280WA, CAALFM_C111300CA, CAALFM_C112480WA, CAALFM_C112570CA, CAALFM_C112630CA, CAALFM_C112750CA, CAALFM_C114080WA, CAALFM_C114330WA, CAALFM_C200280CA, CAALFM_C200410CA, CAALFM_C200820WA, CAALFM_C201510CA, CAALFM_C201820CA, CAALFM_C202150CA, CAALFM_C202300WA, CAALFM_C202420CA,
CAALFM_C202710CA, CAALFM_C203000CA, CAALFM_C204120CA, CAALFM_C204570WA, CAALFM_C204820WA, CAALFM_C204870CA, CAALFM_C205670CA, CAALFM_C205750WA, CAALFM_C206480WA, CAALFM_C206650CA, CAALFM_C206660WA, CAALFM_C206790WA, CAALFM_C207040WA, CAALFM_C207360WA, CAALFM_C208840WA, CAALFM_C209160WA, CAALFM_C209500WA, CAALFM_C209960WA, CAALFM_C210820CA, CAALFM_C300100WA, CAALFM_C300420WA, CAALFM_C300500CA, CAALFM_C300660WA, CAALFM_C302350WA, CAALFM_C302840WA,
CAALFM_C303330CA, CAALFM_C305150WA, CAALFM_C305160CA, CAALFM_C305800WA, CAALFM_C305860CA, CAALFM_C305940CA, CAALFM_C306160CA, CAALFM_C306370CA, CAALFM_C306390WA, CAALFM_C307400WA, CAALFM_C400740WA, CAALFM_C400810CA, CAALFM_C400880WA, CAALFM_C401280CA, CAALFM_C401500WA, CAALFM_C402090CA, CAALFM_C403140CA, CAALFM_C403150WA, CAALFM_C403730CA, CAALFM_C403740WA, CAALFM_C403830WA, CAALFM_C404810CA, CAALFM_C404930CA, CAALFM_C405230CA, CAALFM_C405330CA,
CAALFM_C405650WA, CAALFM_C406210CA, CAALFM_C406290WA, CAALFM_C406950WA, CAALFM_C500620WA, CAALFM_C500790CA, CAALFM_C500920WA, CAALFM_C501310WA, CAALFM_C501610WA, CAALFM_C501930WA, CAALFM_C502070CA, CAALFM_C502810WA, CAALFM_C503110CA, CAALFM_C504480CA, CAALFM_C504910WA, CAALFM_C601200WA, CAALFM_C602250WA, CAALFM_C602290CA, CAALFM_C602350CA, CAALFM_C602380WA, CAALFM_C604510CA, CAALFM_C604530CA, CAALFM_C702340CA, CAALFM_C702930CA, CAALFM_C703400CA,
CAALFM_C703990CA, CAALFM_CR00460CA, CAALFM_CR00670CA, CAALFM_CR02030CA, CAALFM_CR02550CA, CAALFM_CR02590CA, CAALFM_CR03160WA, CAALFM_CR03200CA, CAALFM_CR03940WA, CAALFM_CR04240CA, CAALFM_CR04300WA, CAALFM_CR06450WA, CAALFM_CR06840WA, CAALFM_CR07030CA, CAALFM_CR07080WA, CAALFM_CR07310WA, CAALFM_CR08900CA, CAALFM_CR08940WA, CAALFM_CR09740WA, CAALFM_CR10060WA, CAALFM_CR10260WA, CAALFM_CR10470CA, CAALFM_CR10630WA, CDL1, CEF1,
CET1, CGT1, CHR1, CR_00500C_A, CR_03190C_A, CSI2, CWC22, DBP2, DBP3, DBP8, DBR1, DCR1, DIM1, DIP2, DSE1, DUS4, ELP3, ENP1, ENP2, ERB1, ESS1, EXM2, FAL1, FMT1, GAR1,
GCR3, GSP1, HAS1, HBR3, HCA4, HIT1, HMA1, HUB1, IMP4, IPI3, IRE1, ISY1, JIP5, KTI12, LAS1, LEA1, LIG1, LSM4, LSM5, LSM6, MAK16, MNE1, MRT4, MSL5, MTO1,
MUD2, NCS2, NEP1, NHP2, NOP1, NOP10, NOP14, NSA2, PAN3, PAP1, PAPALPHA, PES1, POP3, POP4, PRP11, PRP18, PRP19, PRP22, PRP3, PRP39, PRP4, PRP40, PRP42, PRP45, PRP5,
PRP8, PUS4, PWP2, REX3, RIB2, RIO2, RIT1, RMP1, RPC11, RPF1, RPF2, RPL35, RPL37B, RPL7, RPL82, RPL8B, RPP1, RPR2, RPS13, RPS16A, RPS19A, RPS21B, RPS27, RPS27A, RPS28B,
RPS7A, RRP15, RRP42, RRS1, SAS10, SEN15, SEN2, SKY1, SLU7, SMB1, SMD2, SME1, SMM1, SMX2, SMX4, SNM1, SNP1, SNP3, SNR52, SNR6, SNU114, SNU13, SNU66, SOF1, SPB1,
SPL1, SSF1, SSU72, SUB2, SUV3, SYF1, THG1, TPT1, TRM1, TRM12, TRM9, TRY2, TSR1, TSR2, UBA4, UTP13, UTP15, UTP18, UTP21, UTP22, UTP4, UTP5, YHC1, YPT1, YSF3

GO term: RNA processing
Any process involved in the conversion of one or more primary RNA transcripts into one or more mature RNA molecules.
Identifier: GO:0006396
Parent terms: is a primary metabolic process; part of gene expression; part of RNA biosynthetic process
Child terms with annotated genes: tRNA-type intron splice site recognition and cleavage (4); mitochondrial RNA processing (7); RNA 5'-end processing (12); rRNA processing (139); mRNA processing (100); tRNA processing (74); RNA splicing (95); snRNA processing (13); RNA 3'-end processing (29); sno(s)RNA processing (11); regulatory ncRNA processing (1)
